Organism: Homo sapiens
Source: Gene Ontology annotations
Aspect: molecular function
Evidence codes: IDA direct assay

Genes annotated directly (1):
- SLC18B1 (solute carrier family 18 member B1): enables, IDA PMID:25355561

GO term: polyamine:proton antiporter activity
Enables the transfer of a solute or solutes from one side of a membrane to the other according to the reaction: H+(out) + polyamine(in) = H+(in) + polyamine(out).
Identifier: GO:0015312
Synonyms: polyamine:hydrogen antiporter activity
Parent terms: is a proton transmembrane transporter activity; is a polyamine transmembrane transporter activity; is a antiporter activity
